Organism: Danio rerio
Source: FishEnrichr library GO Biological Process 2018
Set type: genes annotated to a Gene Ontology biological process

Genes (15):
- pafah1b1a (platelet-activating factor acetylhydrolase 1b, regulatory subunit 1a)
- ndel1b (nudE neurodevelopment protein 1-like 1b)
- kif23 (kinesin family member 23)
- copg2 (coat protein complex I subunit gamma 2)
- rhot1b (ras homolog family member T1)
- rhot2 (ras homolog family member T2)
- tmem201 (transmembrane protein 201)
- nde1 (nudE neurodevelopment protein 1)
- ndel1a (nudE neurodevelopment protein 1-like 1a)
- borcs5 (BLOC-1 related complex subunit 5)
- trak2 (trafficking protein, kinesin binding 2)
- bicdl1 (BICD family like cargo adaptor 1)
- si:dkey-28e7
- pafah1b1b (platelet-activating factor acetylhydrolase 1b, regulatory subunit 1b)
- rhot1a (ras homolog family member T1a)

Gene list: organelle transport along microtubule (GO:0072384)
